Compound: dicyclomine
Species: Homo sapiens
Database: DSigDB
Evidence: ChEMBL activity

Targets (5):
- EHMT2 (euchromatic histone lysine methyltransferase 2): Potency 33587.5 nM
- DRD1 (dopamine receptor D1): Potency 14125.4 nM
- CYP3A4 (cytochrome P450 family 3 subfamily A member 4): Potency 5011.9 nM; AC50 2511.89 nM; AC50 5011.87 nM; Potency 2511.9 nM
- CYP2D6 (cytochrome P450 family 2 subfamily D member 6 (gene/pseudogene)): AC50 7943.28 nM; AC50 5011.87 nM; Potency 5011.9 nM; Potency 7943.3 nM
- CYP1A2 (cytochrome P450 family 1 subfamily A member 2): AC50 12589.2 nM; AC50 3981.07 nM
